Organism: Mus musculus
Source: Enrichr library ChEA 2022
Set type: target genes near binding peaks of a transcription factor in ChIP experiments
Resource: https://maayanlab.cloud/chea3/

Genes (804):
Ugt3a2, Dact3, Cgnl1, Nufip2, Mbd3l1, Smad6, LILRA2, Tmem176a, Prr3, Gng3, Rnaseh1, Nr3c2, Aim2, Adamts17, ZNF546, Pilrb1, Rab11fip4, Pa2g4, Gigyf1, Crtc1, Onecut1, Sprr2g, Nebl, Or10x1, Snrnp27,
Camk2n1, Ppp1r12c, Dhrs7c, Tmem176b, Tubgcp4, Cnpy2, Mab21l1, Atp8b2, Abhd8, Zdhhc17, Rcn1, Ppfia1, Dcc, CNTNAP5, Bag3, Dpagt1, Frem3, ZNF415, Dhx16, Mrgprd, Dscaml1, Cd6, Adam20, Rgs21, Tmem130,
Sdc1, Prrg4, Mast4, Cnga4, ZNF793, Tmem45a, Uxs1, Zbtb4, Atg4d, Bspry, Arb2a, Rnf115, TBC1D3B, P4ha1, Or14j1, Pi4kb, Ankrd7, Aco1, Ccdc91, SERPINB3, Supt4a, Gng10, Apbb1, Fjx1, Slc30a3,
Slc15a3, Polk, Fign, Pirt, Rheb, Nrf1, Prr14, Nkd1, Or4l1, Cdk3, Kcnk5, Pglyrp1, Fzd3, Stx1b, Pygo1, Uqcrfs1, Crygn, Decr1, Mthfd1, Grpel2, Pip5k1c, Cebpe, Kras, Plcb2, Epx,
ZNF630, Ifna6, Atg4c, RNF175, Cep164, Dnajb14, Slc45a2, Ttc17, Nlrp1a, Cga, Siah3, Zdhhc13, Nkx2-6, Hnrnpul2, Gsdmc, Hgfac, Or6c65, Npat, Cfhr3, Tmem220, Bace1, Hmx1, Or11h4, Lpo, Fam168b,
P4hb, Cacng1, Ppp4r1, Hyou1, Dnm1l, CAPN14, Phf2, PRAMEF1, Adra1a, Pcyox1, Rhag, Cnot2, Tcp11l2, Terf1, Plekhh1, Tnfsf14, Tex261, Bmp8a, Erlin2, Fgf14, Cnih2, Nrg4, Plek, TMSB15B, Sp5,
Or2f2, Ankrd22, Tmem59l, Gpr151, Fam20b, Aggf1, Ptprk, Pard3, Tmc3, Dmbx1, Nudt19, Gabra2, Arhgef7, Ceacam1, Ctsh, Hcn1, Stambpl1, Tph1, Dpp3, Klc3, Rtn3, Rsph6a, Snx15, Galntl5, PRAMEF15,
Prl, Enpep, Cryz, Slc6a4, C8b, Fus, Rfk, Or3a1, Best2, Or52e2, Hey2, Taf1, Glyatl3, Vim, ZNF780A, Stau2, Or6c74, Coro6, Trim23, Gmppb, Mybl1, Cd44, Cdkn3, Hsh2d, Pak1,
Cimap1c, Mageb16, Ogfrl1, Adrb3, Trp53i11, Ntn1, Eif2ak1, Dnajc1, Fbxo15, Alpk2, ZNF611, Ifi209, ZNF71, Amotl2, Impdh1, Hs3st5, Ndrg2, Tmc1, P2ry6, Abcc8, Tmem123, Cdc16, Osgep, Usp30, Cpeb1,
Thap11, OR10A6, Ggct, Gpc5, Ankrd27, Ttc4, ZNF181, Snca, OR6C4, Egfl6, Sco1, Dync1li2, ZNF479, TAS2R4, Dnajc4, ZNF584, Gzma, Axl, Etv2, Zfp638, Arpp19, Alx1, Rbm25, Osbpl8, THAP5,
Slc30a8, Prkcq, Ildr2, Gpam, Iah1, Me3, Cwf19l2, Cbl, Rdh10, GYPE, ZNF785, Nrtn, Rnf40, Intu, Wdsub1, Ugt8a, Rpl7, Rps26, Gdpd5, Rnf183, Akirin2, Oxsr1, Comtd1, Lypd3, Slc7a11,
Trhr, Tbxas1, Mdga1, Hus1, Corin, Mta1, Ift57, Cspg4, Camk2d, Psmc4, Stab2, Cysltr2, Gap43, Dnajc27, Adamtsl3, Cep97, Pbxip1, Trim29, Crebbp, Tmem108, OR52E6, Pgrmc2, Dpy30, Fank1, Coro2a,
Utp20, Lrfn4, FCRL4, Mrps11, NLRP8, Dio3, Creg1, Itgam, Zfpm1, Orai3, NOMO2, ZNF594, Hoxb8, Ntrk3, Ttll3, ARL17A, Klhl3, Ints12, Aatk, Or51f1, Rab37, Dnajb9, Atp6v1f, HLA-E, Il17f,
Tram2, Ccnd2, Mcee, Gng8, Chrnb4, Snai2, Ptbp2, Utp23, Ralb, Tmem196, Tnp2, Tspan8, Gas2, Fbn1, OR4C13, Lipk, Fmnl1, Zfp82, Psmd3, Myd88, Myo7a, ZNF100, Gfra1, Rap1gds1, Zfp14,
Htr4, Opa3, Dpm3, Tbx21, SLC22A24, Aldh5a1, Tmco5a, Tyr, Mmp3, Ppp1r1a, Fance, Itpr2, Slc25a2, Ccdc68, Alg5, Nrcam, Tmprss13, Hsdl2, Nat10, Zp2, Inhbb, Epha7, Spam1, Tmtc1, Fermt3,
Fbxo32, Elovl6, Fgd3, Spry1, Snx30, Sesn3, Uba2, Rpl30, Neu3, C1QTNF9B, Fbp2, Cry2, Snupn, Pdia4, Insm2, Rnasel, Ddx52, Gldn, Ypel5, Chrm2, Fchsd2, Pwp1, Slc37a3, Socs1, Arhgef11,
Otud5, Suclg1, Prlhr, Mastl, Ccnb2, Atxn1, Dst, TAS2R60, Melk, Fap, Safb2, Lamb1, Hsd17b4, Mmp12, Grhl2, Fam120aos, Man2c1, Il16, Ttc9c, Hsd17b6, Birc6, ZNF763, Ccr1, Dysf, Gata4,
Ksr1, Cd164, Ccl17, Mfsd2b, RNASE8, Smcp, Actl9, Cox7c, Wdr35, Mpzl2, Tecrl, Or10a3, CCDC74B, Map2k2, Tmx1, Traf4, Ifna13, Cdc23, Clpp, Cldn19, LRRC37B, CASP5, MYEOV, Fam111a, Snrpf,
Lrrc8d, Il22ra2, Pias4, Or52n5, Mitf, Pcdhac2, Yipf4, Tfam, Tet1, Scn3a, Alg2, Nes, Htr1d, Tlr2, Prss2, Fmo2, Ccdc17, Nr2c2, Stap2, Zfp746, Fadd, Tnfaip1, Pkn2, Cenpo, Cd74,
Slc10a7, Arpc1a, Ube3a, Cox16, Mrpl4, Prdx6, Coro1a, Homez, Fzd1, Hsd3b7, Mrpl15, Phf7, Gpr139, Tagln, Slfn14, Tnf, Grk5, Ttbk1, Pcdh10, Oaf, Ptpn9, Rwdd3, Syt10, Aqp11, Trim26,
Tmem37, Acaa1a, Zic5, Stk40, Iqcf2, Adad1, Acer1, Fbxo22, Vma12, Creb3l3, Kcnh7, Rfc2, Klhl8, Upp2, Wipi1, Npvf, Serpinb12, Slc36a3, Map2k6, Syt5, Rbm15b, Mmp13, Or2h2, Macf1, ZNF99,
Zbtb5, Slc13a2, Pard6g, Ptprf, Naa38, Srp68, Dtna, Dennd2a, Apoa1, Klf5, Klhl33, Adam28, Ttc9b, Rab33b, Ppat, Serpinh1, Npc1, Slc17a4, Mycbpap, Tmem98, Cdhr1, Ina, Galp, Tpbg, Dnajc12,
Foxb2, Rtkn, Rpl36, Ubxn6, Hnf1b, ZNF395, Ephx4, Cyp4f18, Lrrc32, Or2j3, Api5, Asphd1, Nphs2, Tm2d3, Ppip5k2, Nt5m, ZNF420, Atoh1, Zfp668, Rabep2, ARGFX, Cpb1, Nrip3, Got1l1, Smarcad1,
Fbxo46, Prr15, HLA-DMB, Polr3a, Rbmxl2, Npas1, IFNA21, Naaladl1, Fkbp15, Slc35b2, Atxn2l, Gspt1, Impa2, Rnf38, Utrn, Nudt6, Omp, Slc39a11, Rrm2b, Cacna1g, Kcnma1, Tmem38b, Cdc73, Gbp7, Nmb,
Trib1, Csnk1g3, TRIM48, Vdac2, Egr1, Spen, Lpar5, Mex3a, Ints10, Prx, Tubgcp3, Steap2, Celf4, Stag1, Cngb3, Nlrc4, Ccl19, Slc46a3, Smc5, Ppp1cb, Srl, Hsf2, Lrrn4cl, Add2, Ppp3ca,
Qsox1, Ckap4, Poc1a, Cdh6, Stard10, Dppa4, Cd3d, Sall1, Csrnp3, Arrdc5, Pawr, Dnhd1, Or4d11, Rpl13, Sik3, Maneal, ZNF224, Zfp513, ZNF17, Napa, Gprc5b, Stoml3, Fcgbp, Sgip1, ZNF581,
Tcf25, Sh2d5, Fam98c, Rab11fip1, Chst8, Syt7, Lrit2, Mpzl1, Trappc3, Eif3m, Bicc1, Nipsnap3b, Sprr2f, Ppa2, TMIGD2, Kpna1, Magi2, Hipk2, Zfp212, Ephx2, Znrf4, Ndufs4, Il10ra, Gab2, Or4n5,
Reln, Ighmbp2, Epha3, Jarid2, Hexb, Adamts6, GTF2IRD2B, Optn, Stard4, Or51i2, Taf6l, Supt16, Gsx1, Gsk3a, Rprm, Mrgprh, Entpd4, Nubp1, Nrm, Hrh1, Myf6, Akr1b1, Ddhd2, ADH1B, Ubxn1,
Ube2w, Mc5r, Cbln2, Phc2, Mrgprf, Tfr2, Tmem132e, Zfp608, Tcf23, Map7, Fut2b, Cacnb1, Pcdha6, ZNF222, Ndst3, Sec61a2, Cdc42, Tmem25, Ccdc33, Rnf214, Lgals9, Ankrd11, Pxk, Nos1, Dnali1,
Ston1, Or52e8, ZNF688, Nxph3, Icam4, Atxn7l1, Pctp, C3ar1, Psmd11, Ablim3, Slc46a1, Cntn5, Lrrc49, Pthlh, Or5d14, Mrln, Pdx1, Mcoln1, Cblb, Nmt1, Alkbh2, Iqcf6, Stra8, HCG22, Smoc1,
Pcdhgb2, Cyp1b1, F11r, Ms4a3, Or5k1, Nfib, Pck2, Nlk, Alcam, Rnd3, Casp4, Pfkfb3, Slc22a6, Nlrp4e, Arih1, Or13d1, Dao, Fech, Mks1, Slc22a14, Pear1, Tmem179b, Ap2s1, Smyd5, Cpa3,
Syne2, Cwc25, Ctdspl2, Dpy19l1, Ivl, Srp72, HLA-F, Hivep2, Pebp1, Stx17, Pou3f1, Trim47, Ap3b2, Fntb, Kat2b, Bap1, Ints3, Rttn, Dld, Fcer1a, Svop, Sema4f, C1galt1, Itsn2, Mrpl46,
Omd, Gja10, Hltf, Mamdc2

Set: ETV2 25802403 ChIP-Seq MESCs Mouse
Study: PMID:25802403
